Organism: Homo sapiens
Source: Probes & Drugs

Targets (9):
- BLM (BLM RecQ like helicase): biochemical pActivity 4.85
- ECE1 (endothelin converting enzyme 1): cellular pActivity 6.1
- HDAC6 (histone deacetylase 6): biochemical pActivity 5.9
- HTT (huntingtin): biochemical pActivity 5.4
- KMT2A (lysine methyltransferase 2A): biochemical pActivity 5.1
- MEN1 (menin 1): biochemical pActivity 5.1
- MUS81 (MUS81 structure-specific endonuclease subunit): cellular pActivity 6.1
- PTGS1 (prostaglandin-endoperoxide synthase 1): biochemical pActivity 6.05
- RORC (RAR related orphan receptor C): biochemical pActivity 4.7

Compound: PIRARUBICIN
